Organism: Candida tropicalis MYA-3404
Source: Gene Ontology annotations
Aspect: biological process
Evidence codes: IEA electronic annotation

Genes annotated directly (3):
- CTRG_04985 (MFS transporter): acts upstream of or within, IEA
- CTRG_05438 (uncharacterized protein): acts upstream of or within, IEA
- DUR3 (Dur3p): acts upstream of or within, IEA

GO term: spermidine transport
The directed movement of spermidine, N-(3-aminopropyl)-1,4-diaminobutane, a polyamine formed by the transfer of a propylamine group from decarboxylated S-adenosylmethionine to putrescine, into, out of or within a cell, or between cells, by means of some agent such as a transporter or pore.
Identifier: GO:0015848
Parent terms: is a polyamine transport
